# PMC5429854-41598 2017 852 MOESM3 ESM.xls-99 PI3K-AKT Signaling-Symbol AKT1

Organism: Homo sapiens
Source: Enrichr library Rummagene kinases
Set type: gene sets mined from supplementary tables of open-access papers
Resource: https://rummagene.com/

Genes (56):
PRKCA, TLR4, MAPK3, AKT3, MYD88, PABPC1, CDC42, NFKB1, IRAK1, PDPK1, CASP9, MAPK8, CCND1, ADAR, CD14, GSK3B, EIF4E, FKBP1C, RHEB, EIF4EBP1, IRS1, AKT1, PIK3R1, CHUK, GRB2,
CSNK2A1, AKT2, EIF2AK2, NFKBIA, SHC1, YWHAH, CSNK2A3, TSC2, PDK2, SOS1, ILK, FOXO1, PRKCZ, RBL2, TSC1, GJA1, IGF1R, GRB10, RHOA, SRF, PABPC3, ITGB1, MAPK1, PDPK2P, EIF4B,
HRAS, PTPN11, FKBP1A, JUN, CTNNB1, FOXO3

Study: PMC5429854
